Organism: Saccharomyces cerevisiae S288C
Source: Gene Ontology annotations
Aspect: biological process
Evidence codes: IMP mutant phenotype

Genes annotated directly (1):
- MLP1 (Mlp1p): involved in, IMP PMID:19933151

GO term: protein localization to nuclear pore
A process in which a protein is transported to, or maintained in, a nuclear pore.
Identifier: GO:0090204
Synonyms: protein localisation to nuclear pore
Parent terms: is a protein localization to nuclear envelope
